Organism: Mus musculus
Source: Gene Ontology annotations
Aspect: biological process
Evidence codes: IMP mutant phenotype

Genes annotated directly (1):
- Zeb2 (zinc finger E-box binding homeobox 2): acts upstream of or within, IMP (occurs in pyramidal neuron; occurs in diencephalon) PMID:25741725

Further genes annotated to more specific terms (1):
- Foxb1 (forkhead box B1)

GO term: mammillary axonal complex development
The progression of the mammillary axonal complex over time, from its formation to the mature structure. The mammillary axonal complex is formed by the axons from the lateral, medial mammillary and the dorsal premammillary nuclei which share a branching pattern. Every neuron gives off one axonal stem that bifurcates into 2 branches. One of the branches is directed dorsally to the thalamus and another caudally to the midbrain.
Identifier: GO:0061373
Parent terms: is a animal gross anatomical part developmental process; part of mammillary body development
Child terms with annotated genes: mammillothalamic axonal tract development (1)
